Organism: Dictyostelium discoideum
Source: Gene Ontology annotations
Aspect: biological process
Evidence codes: IEA electronic annotation

Genes annotated directly (3):
- DDB_G0269678 (hypothetical protein): involved in, IEA
- fpgt (fucose-1-phosphate guanylyltransferase): involved in, IEA
- gmd (GDP-mannose 4,6-dehydratase): involved in, IEA

Further genes annotated to more specific terms (1):
DDB_G0270184

GO term: GDP-L-fucose biosynthetic process
The chemical reactions and pathways resulting in the formation of GDP-L-fucose, a substance composed of L-fucose in glycosidic linkage with guanosine diphosphate.
Identifier: GO:0042350
Synonyms: GDP-L-fucose anabolism; GDP-L-fucose biosynthesis; GDP-L-fucose formation; GDP-L-fucose synthesis
Parent terms: is a nucleotide-sugar biosynthetic process; is a GDP-L-fucose metabolic process
Child terms with annotated genes: 'de novo' GDP-L-fucose biosynthetic process (2); GDP-L-fucose salvage (2)
